GO term: neuropilin binding
Species: Xenopus tropicalis
Database: Gene Ontology annotations
Description: Binding to a member of the neuropilin family.
Identifier: GO:0038191
Synonyms: neuropilin-binding; Nrp binding
Parent terms: is a signaling receptor binding
Aspect: molecular function
Evidence codes: IBA biological aspect of ancestor; IEA electronic annotation

Genes annotated directly (2):
- abl1 (ABL proto-oncogene 1, non-receptor tyrosine kinase): enables, IEA
- sema3e (semaphorin 3E): enables, IEA; IBA

Genes annotated directly: enables, IBA (10):
sema3a, sema3b, sema3c, sema3d, sema3f, sema3fl, sema4a, sema4b, sema4c, sema4d

Shown not to apply (1):
- sema7a (semaphorin 7A (John Milton Hagen blood group)): enables, IBA
